Organism: Mus musculus
Source: miEAA, miRBase Seed family mature

microRNAs (1):
- mmu-miR-5621-5p

microRNA set: GGAGGUC
